# KDM5B (lysine demethylase 5B)

Organism: Homo sapiens
Source: TransmiR v3, ChIP-seq

Level 1: binding at a predicted promoter (396):
hsa-mir-548o hsa-mir-10397 hsa-mir-1913 hsa-mir-657 hsa-mir-582 hsa-mir-3913-2 hsa-mir-12127 hsa-mir-10395 hsa-mir-1184-3 hsa-mir-604 hsa-mir-6784 hsa-mir-6499 hsa-mir-592 hsa-mir-6815 hsa-mir-5580 hsa-mir-12126 hsa-mir-4441 hsa-mir-5700 hsa-mir-935 hsa-mir-708 hsa-mir-197 hsa-mir-194-2 hsa-mir-10400 hsa-mir-4695 hsa-mir-12113
hsa-mir-5696 hsa-mir-6756 hsa-mir-5699 hsa-mir-3649 hsa-mir-6770-2 hsa-mir-10392 hsa-mir-483 hsa-mir-548d-2 hsa-mir-4426 hsa-mir-6782 hsa-mir-4486 hsa-mir-9903 hsa-mir-6083 hsa-mir-4251 hsa-mir-606 hsa-mir-3145 hsa-mir-3919 hsa-mir-6760 hsa-mir-9900 hsa-mir-1305 hsa-mir-4478 hsa-mir-8075 hsa-mir-3622b hsa-mir-4696 hsa-mir-1285-2
hsa-mir-4665 hsa-mir-152 hsa-mir-6068 hsa-mir-3665 hsa-mir-320e hsa-mir-320b-1 hsa-mir-564 hsa-mir-3188 hsa-mir-4440 hsa-mir-7845 hsa-mir-12135 hsa-mir-3166 hsa-mir-124-3 hsa-mir-6089-1 hsa-mir-1207 hsa-mir-4433a hsa-mir-4429 hsa-mir-568 hsa-mir-135b hsa-mir-1301 hsa-mir-4712 hsa-mir-3928 hsa-mir-3197 hsa-mir-5693 hsa-mir-6529
hsa-mir-137 hsa-mir-153-1 hsa-mir-6129 hsa-mir-12117 hsa-mir-5787 hsa-mir-7-2 hsa-mir-26a-2 hsa-mir-6774 hsa-mir-3180-4 hsa-mir-202 hsa-mir-511 hsa-mir-6757 hsa-mir-548c hsa-mir-548v hsa-mir-8082 hsa-mir-138-1 hsa-mir-4256 hsa-mir-4794 hsa-mir-1268a hsa-mir-10393 hsa-mir-3183 hsa-mir-5093 hsa-mir-3975 hsa-mir-6777 hsa-mir-8057
hsa-mir-497 hsa-mir-3609 hsa-mir-378i hsa-mir-3143 hsa-mir-4793 hsa-mir-4726 hsa-mir-6813 hsa-mir-4526 hsa-mir-4796 hsa-mir-1243 hsa-mir-3198-1 hsa-mir-7-3 hsa-mir-3913-1 hsa-mir-6859-2 hsa-mir-9898 hsa-mir-5190 hsa-mir-6808 hsa-mir-5680 hsa-mir-1206 hsa-mir-6077 hsa-mir-3179-3 hsa-mir-4999 hsa-mir-8089 hsa-mir-374b hsa-mir-7977
hsa-mir-6724-3 hsa-mir-3925 hsa-mir-33b hsa-mir-4660 hsa-mir-1250 hsa-mir-4800 hsa-mir-4710 hsa-mir-3648-1 hsa-mir-5684 hsa-mir-6131 hsa-mir-548f-5 hsa-mir-4737 hsa-mir-5087 hsa-mir-615 hsa-mir-342 hsa-mir-545 hsa-mir-4481 hsa-mir-6828 hsa-mir-563 hsa-mir-6880 hsa-mir-4687 hsa-mir-8065 hsa-mir-3179-2 hsa-mir-9-2 hsa-mir-8070
hsa-mir-6745 hsa-mir-5704 hsa-mir-6860 hsa-mir-548ak hsa-mir-3178 hsa-mir-6724-4 hsa-mir-548ay hsa-mir-5189 hsa-mir-181b-2 hsa-mir-642b hsa-mir-3664 hsa-mir-3139 hsa-mir-1237 hsa-mir-3686 hsa-mir-34a hsa-mir-9-1 hsa-mir-6724-1 hsa-mir-5092 hsa-mir-132 hsa-mir-10396a hsa-mir-6500 hsa-mir-5584 hsa-mir-1265 hsa-mir-5571 hsa-mir-206
hsa-mir-181c hsa-mir-4757 hsa-mir-10399 hsa-mir-3200 hsa-mir-451b hsa-mir-181a-2 hsa-mir-1910 hsa-mir-4671 hsa-mir-1228 hsa-mir-3124 hsa-mir-3155b hsa-mir-10398 hsa-mir-4421 hsa-mir-3908 hsa-mir-4767 hsa-mir-4310 hsa-mir-3158-2 hsa-mir-4536-2 hsa-mir-4536-1 hsa-mir-4443 hsa-mir-4531 hsa-mir-6731 hsa-mir-7855 hsa-mir-12133 hsa-mir-4464
hsa-mir-3648-2 hsa-mir-4715 hsa-mir-3180-2 hsa-mir-4667 hsa-mir-10526 hsa-mir-3195 hsa-mir-4747 hsa-mir-4477a hsa-mir-421 hsa-mir-4678 hsa-mir-1290 hsa-mir-5002 hsa-mir-3134 hsa-mir-10523 hsa-mir-12130 hsa-mir-1302-10 hsa-mir-1234 hsa-mir-3180-3 hsa-mir-8067 hsa-mir-3148 hsa-mir-4439 hsa-mir-4529 hsa-mir-6796 hsa-mir-338 hsa-mir-3915
hsa-mir-7973-2 hsa-mir-5708 hsa-mir-6872 hsa-mir-3180-1 hsa-mir-4739 hsa-mir-219a-1 hsa-mir-10396b hsa-mir-4292 hsa-mir-642a hsa-mir-9851 hsa-mir-7155 hsa-mir-6833 hsa-mir-6080 hsa-mir-4488 hsa-mir-1470 hsa-mir-6090 hsa-mir-3619 hsa-mir-374a hsa-mir-129-2 hsa-mir-12129 hsa-mir-4520-2 hsa-mir-10401 hsa-mir-5689 hsa-mir-12132 hsa-mir-4746
hsa-mir-1233-2 hsa-mir-4446 hsa-mir-3678 hsa-mir-190a hsa-mir-5186 hsa-mir-8076 hsa-mir-10522 hsa-mir-12118 hsa-mir-3180-5 hsa-mir-150 hsa-mir-4674 hsa-mir-2355 hsa-mir-7152 hsa-mir-6510 hsa-mir-9-3 hsa-mir-4683 hsa-mir-6795 hsa-mir-5188 hsa-mir-1233-1 hsa-mir-9986 hsa-mir-548f-1 hsa-mir-12119 hsa-mir-9902-1 hsa-mir-4530 hsa-mir-1199
hsa-mir-4505 hsa-mir-548au hsa-mir-3978 hsa-mir-504 hsa-mir-192 hsa-mir-759 hsa-mir-7153 hsa-mir-12124 hsa-mir-195 hsa-mir-3688-2 hsa-mir-203b hsa-mir-4492 hsa-mir-1272 hsa-mir-1267 hsa-mir-548ap hsa-mir-181d hsa-mir-670 hsa-mir-3529 hsa-mir-3663 hsa-mir-3921 hsa-mir-6730 hsa-mir-151b hsa-mir-1302-9 hsa-mir-3184 hsa-mir-12115
hsa-mir-5579 hsa-mir-3174 hsa-mir-4516 hsa-mir-4301 hsa-mir-4638 hsa-mir-4442 hsa-mir-663a hsa-mir-4260 hsa-mir-3185 hsa-mir-6073 hsa-mir-6716 hsa-mir-4692 hsa-mir-3196 hsa-mir-2467 hsa-mir-330 hsa-mir-4731 hsa-mir-335 hsa-mir-3147 hsa-mir-26a-1 hsa-mir-10525 hsa-mir-1271 hsa-mir-6791 hsa-mir-3199-1 hsa-mir-12121 hsa-mir-4513
hsa-mir-2682 hsa-mir-1843 hsa-mir-4298 hsa-mir-652 hsa-mir-6511a-2 hsa-mir-10a hsa-mir-3661 hsa-mir-2052 hsa-mir-4521 hsa-mir-1179 hsa-mir-4294 hsa-mir-6513 hsa-mir-205 hsa-mir-1225 hsa-mir-11399 hsa-mir-12114 hsa-mir-1302-3 hsa-mir-4267 hsa-mir-675 hsa-mir-639 hsa-mir-651 hsa-mir-7846 hsa-mir-3190 hsa-mir-10394 hsa-mir-5692c-2
hsa-mir-12122 hsa-mir-1302-5 hsa-mir-661 hsa-mir-4697 hsa-mir-4754 hsa-mir-4802 hsa-mir-371b hsa-mir-4716 hsa-mir-4522 hsa-mir-3927 hsa-mir-1252 hsa-mir-1184-1 hsa-mir-9718 hsa-mir-4514 hsa-mir-139 hsa-mir-5703 hsa-mir-3159 hsa-mir-1231 hsa-mir-3943 hsa-mir-7847 hsa-mir-4734 hsa-mir-1538 hsa-mir-4508 hsa-mir-1302-2 hsa-mir-6724-2
hsa-mir-4501 hsa-mir-11401 hsa-mir-6715b hsa-mir-212 hsa-mir-125b-1 hsa-mir-149 hsa-mir-422a hsa-mir-7848 hsa-mir-12128 hsa-mir-196a-1 hsa-mir-6773 hsa-mir-346 hsa-mir-8078 hsa-mir-1205 hsa-mir-1184-2 hsa-mir-938 hsa-mir-12136 hsa-mir-6787 hsa-mir-7112 hsa-mir-551a hsa-mir-9902-2

Level 2: binding at a promoter supported by high-throughput data (802):
hsa-let-7a-1, hsa-let-7a-2, hsa-let-7a-3, hsa-let-7b, hsa-let-7c, hsa-let-7d, hsa-let-7e, hsa-let-7f-1, hsa-let-7f-2, hsa-let-7g, hsa-let-7i, hsa-mir-100, hsa-mir-101-1, hsa-mir-101-2, hsa-mir-103a-1, hsa-mir-103a-2, hsa-mir-106b, hsa-mir-107, hsa-mir-1178, hsa-mir-1180, hsa-mir-1181, hsa-mir-1182, hsa-mir-1183, hsa-mir-1200, hsa-mir-1203,
hsa-mir-1204, hsa-mir-1224, hsa-mir-1226, hsa-mir-1227, hsa-mir-1229, hsa-mir-1236, hsa-mir-1238, hsa-mir-1244-1, hsa-mir-1248, hsa-mir-1253, hsa-mir-1254-1, hsa-mir-1255a, hsa-mir-1255b-2, hsa-mir-1256, hsa-mir-1258, hsa-mir-125a, hsa-mir-125b-2, hsa-mir-126, hsa-mir-1266, hsa-mir-1268b, hsa-mir-1273c, hsa-mir-1273d, hsa-mir-1273f, hsa-mir-1273g, hsa-mir-1276,
hsa-mir-1277, hsa-mir-1278, hsa-mir-128-1, hsa-mir-1281, hsa-mir-1282, hsa-mir-1284, hsa-mir-1285-1, hsa-mir-1286, hsa-mir-1287, hsa-mir-1288, hsa-mir-1289-1, hsa-mir-1291, hsa-mir-1292, hsa-mir-1293, hsa-mir-1294, hsa-mir-1296, hsa-mir-1302-11, hsa-mir-1302-4, hsa-mir-1303, hsa-mir-1304, hsa-mir-1306, hsa-mir-1307, hsa-mir-130b, hsa-mir-1322, hsa-mir-1343,
hsa-mir-140, hsa-mir-141, hsa-mir-142, hsa-mir-144, hsa-mir-1469, hsa-mir-146a, hsa-mir-146b, hsa-mir-147b, hsa-mir-148a, hsa-mir-148b, hsa-mir-151a, hsa-mir-1537, hsa-mir-1539, hsa-mir-15a, hsa-mir-15b, hsa-mir-16-1, hsa-mir-16-2, hsa-mir-17, hsa-mir-182, hsa-mir-1825, hsa-mir-183, hsa-mir-185, hsa-mir-186, hsa-mir-187, hsa-mir-188,
hsa-mir-18a, hsa-mir-1908, hsa-mir-1909, hsa-mir-191, hsa-mir-1914, hsa-mir-1915, hsa-mir-193a, hsa-mir-193b, hsa-mir-196b, hsa-mir-19a, hsa-mir-19b-1, hsa-mir-200a, hsa-mir-200b, hsa-mir-200c, hsa-mir-203a, hsa-mir-20a, hsa-mir-21, hsa-mir-2110, hsa-mir-2116, hsa-mir-218-1, hsa-mir-218-2, hsa-mir-22, hsa-mir-224, hsa-mir-2276, hsa-mir-2277,
hsa-mir-2278, hsa-mir-23a, hsa-mir-23b, hsa-mir-24-1, hsa-mir-24-2, hsa-mir-25, hsa-mir-26b, hsa-mir-27a, hsa-mir-27b, hsa-mir-28, hsa-mir-2861, hsa-mir-2909, hsa-mir-296, hsa-mir-298, hsa-mir-29b-2, hsa-mir-29c, hsa-mir-301a, hsa-mir-301b, hsa-mir-3064, hsa-mir-30a, hsa-mir-30b, hsa-mir-30c-1, hsa-mir-30c-2, hsa-mir-30d, hsa-mir-30e,
hsa-mir-31, hsa-mir-3115, hsa-mir-3116-1, hsa-mir-3121, hsa-mir-3122, hsa-mir-3125, hsa-mir-3126, hsa-mir-3127, hsa-mir-3128, hsa-mir-3130-2, hsa-mir-3132, hsa-mir-3133, hsa-mir-3135a, hsa-mir-3136, hsa-mir-3137, hsa-mir-3138, hsa-mir-3140, hsa-mir-3142, hsa-mir-3146, hsa-mir-3150a, hsa-mir-3153, hsa-mir-3155a, hsa-mir-3157, hsa-mir-3158-1, hsa-mir-3160-1,
hsa-mir-3161, hsa-mir-3162, hsa-mir-3163, hsa-mir-3164, hsa-mir-3165, hsa-mir-3170, hsa-mir-3171, hsa-mir-3173, hsa-mir-3175, hsa-mir-3176, hsa-mir-3177, hsa-mir-3179-1, hsa-mir-3179-4, hsa-mir-3181, hsa-mir-3189, hsa-mir-3192, hsa-mir-3193, hsa-mir-3194, hsa-mir-3198-2, hsa-mir-3199-2, hsa-mir-32, hsa-mir-320a, hsa-mir-320b-2, hsa-mir-324, hsa-mir-326,
hsa-mir-339, hsa-mir-33a, hsa-mir-340, hsa-mir-345, hsa-mir-34b, hsa-mir-34c, hsa-mir-3605, hsa-mir-3607, hsa-mir-361, hsa-mir-3610, hsa-mir-3611, hsa-mir-3613, hsa-mir-3614, hsa-mir-3615, hsa-mir-3616, hsa-mir-3618, hsa-mir-362, hsa-mir-3620, hsa-mir-3621, hsa-mir-3646, hsa-mir-3650, hsa-mir-3651, hsa-mir-3652, hsa-mir-3653, hsa-mir-3654,
hsa-mir-3655, hsa-mir-3656, hsa-mir-3657, hsa-mir-3658, hsa-mir-365a, hsa-mir-365b, hsa-mir-3662, hsa-mir-3666, hsa-mir-3667, hsa-mir-3671, hsa-mir-3675, hsa-mir-3677, hsa-mir-3679, hsa-mir-3680-1, hsa-mir-3680-2, hsa-mir-3684, hsa-mir-3691, hsa-mir-3692, hsa-mir-375, hsa-mir-378a, hsa-mir-378d-2, hsa-mir-378g, hsa-mir-378j, hsa-mir-3909, hsa-mir-3912,
hsa-mir-3916, hsa-mir-3917, hsa-mir-3920, hsa-mir-3922, hsa-mir-3926-1, hsa-mir-3929, hsa-mir-3936, hsa-mir-3939, hsa-mir-3940, hsa-mir-3941, hsa-mir-3942, hsa-mir-3944, hsa-mir-3960, hsa-mir-3973, hsa-mir-423, hsa-mir-424, hsa-mir-425, hsa-mir-4257, hsa-mir-4258, hsa-mir-4259, hsa-mir-4263, hsa-mir-4274, hsa-mir-4281, hsa-mir-4285, hsa-mir-4287,
hsa-mir-429, hsa-mir-4295, hsa-mir-4306, hsa-mir-4308, hsa-mir-4312, hsa-mir-4315-1, hsa-mir-4315-2, hsa-mir-4320, hsa-mir-4323, hsa-mir-4326, hsa-mir-4422, hsa-mir-4423, hsa-mir-4424, hsa-mir-4427, hsa-mir-4434, hsa-mir-4436b-1, hsa-mir-4438, hsa-mir-4444-1, hsa-mir-4447, hsa-mir-4448, hsa-mir-4449, hsa-mir-4452, hsa-mir-4453, hsa-mir-4457, hsa-mir-4458,
hsa-mir-4459, hsa-mir-4467, hsa-mir-4469, hsa-mir-4470, hsa-mir-4473, hsa-mir-4474, hsa-mir-4479, hsa-mir-4480, hsa-mir-4482, hsa-mir-4485, hsa-mir-4496, hsa-mir-4498, hsa-mir-4499, hsa-mir-449a, hsa-mir-449b, hsa-mir-449c, hsa-mir-4500, hsa-mir-4503, hsa-mir-4504, hsa-mir-4506, hsa-mir-450a-1, hsa-mir-450a-2, hsa-mir-450b, hsa-mir-4511, hsa-mir-4512,
hsa-mir-4515, hsa-mir-4517, hsa-mir-4519, hsa-mir-451a, hsa-mir-452, hsa-mir-4523, hsa-mir-4525, hsa-mir-4534, hsa-mir-454, hsa-mir-455, hsa-mir-4632, hsa-mir-4633, hsa-mir-4634, hsa-mir-4635, hsa-mir-4637, hsa-mir-4639, hsa-mir-4640, hsa-mir-4641, hsa-mir-4642, hsa-mir-4644, hsa-mir-4646, hsa-mir-4647, hsa-mir-4648, hsa-mir-4651, hsa-mir-4653,
hsa-mir-4654, hsa-mir-4655, hsa-mir-4657, hsa-mir-4658, hsa-mir-4659a, hsa-mir-4663, hsa-mir-4664, hsa-mir-4666a, hsa-mir-4668, hsa-mir-4669, hsa-mir-4672, hsa-mir-4673, hsa-mir-4676, hsa-mir-4677, hsa-mir-4680, hsa-mir-4681, hsa-mir-4685, hsa-mir-4688, hsa-mir-4690, hsa-mir-4691, hsa-mir-4698, hsa-mir-4699, hsa-mir-4700, hsa-mir-4701, hsa-mir-4706,
hsa-mir-4707, hsa-mir-4709, hsa-mir-4713, hsa-mir-4714, hsa-mir-4720, hsa-mir-4721, hsa-mir-4722, hsa-mir-4723, hsa-mir-4724, hsa-mir-4725, hsa-mir-4727, hsa-mir-4728, hsa-mir-4729, hsa-mir-4730, hsa-mir-4732, hsa-mir-4733, hsa-mir-4738, hsa-mir-4741, hsa-mir-4742, hsa-mir-4744, hsa-mir-4745, hsa-mir-4748, hsa-mir-4749, hsa-mir-4750, hsa-mir-4751,
hsa-mir-4753, hsa-mir-4755, hsa-mir-4756, hsa-mir-4758, hsa-mir-4760, hsa-mir-4761, hsa-mir-4762, hsa-mir-4763, hsa-mir-4764, hsa-mir-4765, hsa-mir-4766, hsa-mir-4768, hsa-mir-4771-2, hsa-mir-4774, hsa-mir-4775, hsa-mir-4777, hsa-mir-4779, hsa-mir-4781, hsa-mir-4782, hsa-mir-4784, hsa-mir-4785, hsa-mir-4786, hsa-mir-4787, hsa-mir-4795, hsa-mir-4797,
hsa-mir-4798, hsa-mir-4799, hsa-mir-4803, hsa-mir-4804, hsa-mir-484, hsa-mir-486-1, hsa-mir-490, hsa-mir-491, hsa-mir-499a, hsa-mir-5000, hsa-mir-5001, hsa-mir-5003, hsa-mir-5004, hsa-mir-5006, hsa-mir-5009, hsa-mir-500a, hsa-mir-500b, hsa-mir-501, hsa-mir-5010, hsa-mir-502, hsa-mir-503, hsa-mir-5047, hsa-mir-505, hsa-mir-5088, hsa-mir-5089,
hsa-mir-5090, hsa-mir-5091, hsa-mir-5094, hsa-mir-5095, hsa-mir-5096, hsa-mir-5187, hsa-mir-5191, hsa-mir-5192, hsa-mir-5194, hsa-mir-532, hsa-mir-542, hsa-mir-544b, hsa-mir-548a-3, hsa-mir-548aa-2, hsa-mir-548ac, hsa-mir-548al, hsa-mir-548am, hsa-mir-548an, hsa-mir-548aq, hsa-mir-548ar, hsa-mir-548at, hsa-mir-548aw, hsa-mir-548b, hsa-mir-548bb, hsa-mir-548d-1,
hsa-mir-548e, hsa-mir-548f-2, hsa-mir-548f-3, hsa-mir-548j, hsa-mir-548k, hsa-mir-548l, hsa-mir-548n, hsa-mir-548o-2, hsa-mir-548s, hsa-mir-548t, hsa-mir-548u, hsa-mir-550a-1, hsa-mir-550a-2, hsa-mir-550a-3, hsa-mir-551b, hsa-mir-553, hsa-mir-554, hsa-mir-555, hsa-mir-556, hsa-mir-5572, hsa-mir-558, hsa-mir-5581, hsa-mir-5582, hsa-mir-5585, hsa-mir-5586,
hsa-mir-5587, hsa-mir-5588, hsa-mir-559, hsa-mir-561, hsa-mir-562, hsa-mir-567, hsa-mir-5682, hsa-mir-5687, hsa-mir-5688, hsa-mir-569, hsa-mir-5690, hsa-mir-5692b, hsa-mir-5695, hsa-mir-5697, hsa-mir-5706, hsa-mir-571, hsa-mir-574, hsa-mir-576, hsa-mir-578, hsa-mir-579, hsa-mir-580, hsa-mir-581, hsa-mir-583, hsa-mir-585, hsa-mir-586,
hsa-mir-588, hsa-mir-589, hsa-mir-590, hsa-mir-591, hsa-mir-593, hsa-mir-597, hsa-mir-600, hsa-mir-601, hsa-mir-603, hsa-mir-605, hsa-mir-607, hsa-mir-6070, hsa-mir-6075, hsa-mir-6079, hsa-mir-6081, hsa-mir-6084, hsa-mir-609, hsa-mir-611, hsa-mir-612, hsa-mir-6124, hsa-mir-6125, hsa-mir-613, hsa-mir-6132, hsa-mir-6133, hsa-mir-614,
hsa-mir-616, hsa-mir-6165, hsa-mir-617, hsa-mir-618, hsa-mir-619, hsa-mir-620, hsa-mir-621, hsa-mir-623, hsa-mir-624, hsa-mir-625, hsa-mir-626, hsa-mir-627, hsa-mir-628, hsa-mir-629, hsa-mir-630, hsa-mir-632, hsa-mir-634, hsa-mir-635, hsa-mir-636, hsa-mir-637, hsa-mir-638, hsa-mir-640, hsa-mir-641, hsa-mir-643, hsa-mir-644a,
hsa-mir-647, hsa-mir-648, hsa-mir-6501, hsa-mir-6505, hsa-mir-6506, hsa-mir-6508, hsa-mir-6509, hsa-mir-6511a-1, hsa-mir-6511b-1, hsa-mir-6511b-2, hsa-mir-6512, hsa-mir-6514, hsa-mir-6515, hsa-mir-6516, hsa-mir-658, hsa-mir-659, hsa-mir-660, hsa-mir-664a, hsa-mir-664b, hsa-mir-671, hsa-mir-6717, hsa-mir-6719, hsa-mir-6721, hsa-mir-6726, hsa-mir-6727,
hsa-mir-6728, hsa-mir-6729, hsa-mir-6732, hsa-mir-6733, hsa-mir-6734, hsa-mir-6735, hsa-mir-6736, hsa-mir-6737, hsa-mir-6738, hsa-mir-6739, hsa-mir-6740, hsa-mir-6741, hsa-mir-6742, hsa-mir-6743, hsa-mir-6746, hsa-mir-6747, hsa-mir-6748, hsa-mir-6749, hsa-mir-6750, hsa-mir-6751, hsa-mir-6752, hsa-mir-6753, hsa-mir-6754, hsa-mir-6755, hsa-mir-6758,
hsa-mir-6759, hsa-mir-6761, hsa-mir-6762, hsa-mir-6763, hsa-mir-6764, hsa-mir-6766, hsa-mir-6767, hsa-mir-6768, hsa-mir-6769a, hsa-mir-6769b, hsa-mir-6770-1, hsa-mir-6770-3, hsa-mir-6771, hsa-mir-6772, hsa-mir-6775, hsa-mir-6776, hsa-mir-6778, hsa-mir-6779, hsa-mir-6780a, hsa-mir-6780b, hsa-mir-6781, hsa-mir-6783, hsa-mir-6785, hsa-mir-6786, hsa-mir-6789,
hsa-mir-6790, hsa-mir-6793, hsa-mir-6797, hsa-mir-6798, hsa-mir-6799, hsa-mir-6800, hsa-mir-6801, hsa-mir-6802, hsa-mir-6803, hsa-mir-6804, hsa-mir-6805, hsa-mir-6806, hsa-mir-6807, hsa-mir-6809, hsa-mir-6810, hsa-mir-6811, hsa-mir-6812, hsa-mir-6814, hsa-mir-6816, hsa-mir-6817, hsa-mir-6818, hsa-mir-6819, hsa-mir-6820, hsa-mir-6821, hsa-mir-6822,
hsa-mir-6823, hsa-mir-6824, hsa-mir-6825, hsa-mir-6826, hsa-mir-6827, hsa-mir-6829, hsa-mir-6830, hsa-mir-6831, hsa-mir-6832, hsa-mir-6835, hsa-mir-6836, hsa-mir-6837, hsa-mir-6838, hsa-mir-6839, hsa-mir-6840, hsa-mir-6842, hsa-mir-6843, hsa-mir-6844, hsa-mir-6845, hsa-mir-6846, hsa-mir-6847, hsa-mir-6848, hsa-mir-6849, hsa-mir-6850, hsa-mir-6851,
hsa-mir-6852, hsa-mir-6853, hsa-mir-6854, hsa-mir-6855, hsa-mir-6856, hsa-mir-6857, hsa-mir-6859-1, hsa-mir-6859-3, hsa-mir-6861, hsa-mir-6862-1, hsa-mir-6862-2, hsa-mir-6864, hsa-mir-6865, hsa-mir-6866, hsa-mir-6867, hsa-mir-6868, hsa-mir-6869, hsa-mir-6870, hsa-mir-6871, hsa-mir-6874, hsa-mir-6877, hsa-mir-6878, hsa-mir-6879, hsa-mir-6881, hsa-mir-6882,
hsa-mir-6883, hsa-mir-6884, hsa-mir-6885, hsa-mir-6886, hsa-mir-6888, hsa-mir-6889, hsa-mir-6890, hsa-mir-6891, hsa-mir-6892, hsa-mir-6893, hsa-mir-6894, hsa-mir-6895, hsa-mir-7-1, hsa-mir-7106, hsa-mir-7107, hsa-mir-7108, hsa-mir-7109, hsa-mir-7110, hsa-mir-7111, hsa-mir-7113, hsa-mir-7114, hsa-mir-7150, hsa-mir-7157, hsa-mir-7161, hsa-mir-744,
hsa-mir-760, hsa-mir-761, hsa-mir-762, hsa-mir-7641-2, hsa-mir-765, hsa-mir-766, hsa-mir-769, hsa-mir-7703, hsa-mir-7704, hsa-mir-7705, hsa-mir-7706, hsa-mir-7843, hsa-mir-7844, hsa-mir-7851, hsa-mir-7856, hsa-mir-7974, hsa-mir-7976, hsa-mir-8055, hsa-mir-8063, hsa-mir-8064, hsa-mir-8066, hsa-mir-8072, hsa-mir-8077, hsa-mir-8085, hsa-mir-8086,
hsa-mir-873, hsa-mir-874, hsa-mir-876, hsa-mir-877, hsa-mir-887, hsa-mir-921, hsa-mir-922, hsa-mir-92a-1, hsa-mir-92b, hsa-mir-93, hsa-mir-933, hsa-mir-934, hsa-mir-937, hsa-mir-939, hsa-mir-940, hsa-mir-941-1, hsa-mir-941-2, hsa-mir-941-3, hsa-mir-941-4, hsa-mir-941-5, hsa-mir-942, hsa-mir-943, hsa-mir-95, hsa-mir-96, hsa-mir-98,
hsa-mir-99a, hsa-mir-99b
